Transcription factor: TBPL2 (TATA-box binding protein like 2)
Species: Homo sapiens
Database: ChEA3, GTEx co-expression library
Content: the 300 genes whose expression follows the factor's most closely across GTEx samples

Co-expressed genes (300):
NOBOX, PIWIL3, ZP4, DPPA3, NLRP5, FIGLA, KCNQ1-AS1, FOXR1, CHP2, DPPA5, VRTN, LGALS3, MIER3, TRABD2A, ZAR1, LRIG2, OTOP2, CDHR1, LINC02441, F2RL1, SLC26A3, MBTD1, COXFA4L3, LRIT2, ATP2C2,
ATP10B, TMEM54, SPPL3, LGALS4, NLRP9, LRP4-AS1, FARP2, KRT20, NLRP13, ELL3, FXYD3, MCC, KLHDC8A, SLC26A2, CPZ, ZNF57, KRT12, CEACAM7, GGT6, LRRC19, KLF4, GPC2, COL17A1, LDB1, GPA33,
EAPP, NXPE4, KRT1, PRR15, LONRF1, H3-3B, POU2F3, TRPM4, CA7, EFNA3, ADTRP, CLDN23, PPP1R14D, APPL2, ANO9, FABP1, STAP2, KLRF2, DMKN, HS3ST6, RNF227, MTMR11, KRT10, ATP2C2-AS1, LRRC1,
BRD1, CDX2, NOX1, BEST4, EFNA4, WNT4, CCAR2, ACVR2A, CASP14, CLEC2A, TMEM45A, SERPINA12, ZNF440, CSNK2B, CDX1, ALOXE3, ADNP2, MINK1, SERPINB7, LINC01659, IL17RE, TRPV3, CA12, NMNAT3, DEGS1,
ADGRF2P, POF1B, KLK5, HPS4, ETHE1, NELFA, ACVR1B, KLF3, PLA2G4E, EXPH5, KLF5, CTNNBIP1, LGALSL, ZNF736, DSC1, WFDC5, THEM5, CCL27, TUFT1, CBLC, MIDEAS, KRTDAP, MS4A12, SAPCD1, SF3A2,
CDH17, GJB4, RAPGEFL1, LINC01805, SATB2-AS1, LGALS7, SLC35F2, CAMSAP3, CEP95, SATB2, FGF22, GATA3, INAVA, DLX5, KCNK7, LY6G6C, HOXB9, ZSCAN25, TBC1D32, PLA2G4F, PHGR1, HR, DCST2, AHCYL2, LY6G5B,
AADACL2, ZNF705EP, ABCA12, B4GALNT2, PAQR7, PLA2G2F, KLC3, BPIFC, NIPAL4, DSG1, ALOX12B, CA1, ACER1, KRT14, CWH43, KRT80, RTCB, URAD, TSPAN1, ABHD12B, EEF2K, DSP, IGFL3, DCAF16, APRG1,
DNMBP, DLX3, LIPM, HHLA2, LYPD6B, OR8D1, PLA2G4E-AS1, ANKRD35, SACK1B, OR10H2, TFAP2A, RXFP4, RPL3, TRPM1, PKP1, C6orf15, LINC02247, KDM3A, RORA, CSNK2A2, NR1D1, LAMB4, VDR, TSNARE1, ATG2B,
MMS19, GJB3, SFPQ, WNT16, CLDN4, PERP, HOXA9, CLDN1, ETV3, WNT3, LINC01752, KPLCE, NKPD1, PARD6G, LINC01343, ASAP3, SCML1, LINC00592, HOXC13-AS, HSD11B2, C3orf52, ARX, GAN, RDH12, DCST1,
AVPI1, LINC01254, LINC01229, CALML5, CENPP, ANKRD16, WNT2B, CDSN, UGT1A10, TINCR, SBSN, LINC02023, ZP3, LINC01559, SNX21, SLC67A1-AS, ZG16, SNHG11, BTAF1, BEST2, IGFL2, POU3F1, ATG14, C1QTNF12, CYP4F22,
MUC12, OVOL1-AS1, LORICRIN, VAV3, SDR9C7, FOXN1, TLCD3A, SDR42E1, MICAL2, MST1R, ADGRF4, KRT77, KPRP, CDKN2B-AS1, ARHGEF5, QRICH1, FLG, TRMT44, PSAPL1, ZMYM2, DSC3, RPS18, TOP6BL, SACK1F, KLK15,
SIK1, KLK7, LIPK, UNC93A, TGM5, IFFO2, PPP1R14C, SLC9A3, UGT3A2, NEO1, PAX4, RAB40C, XAB2, LINC00640, JUP, KRT2, MLANA, IGSF9, DUS3L, BTBD16, NDFIP2, CXADR, SYT8, IL20RA, REEP4
